Kinase: MYLK4 (myosin light chain kinase family member 4)
Species: Homo sapiens
Database: KEA3, mentha library
Content: binding partners from mentha

Interacting proteins (5):
- SUPT20H (SPT20 homolog, SAGA complex component)
- CDC37 (cell division cycle 37, HSP90 cochaperone)
- HSP90AA1 (heat shock protein 90 alpha family class A member 1)
- COPS5 (COP9 signalosome subunit 5)
- HSP90AB1 (heat shock protein 90 alpha family class B member 1)
